Organism: Rattus norvegicus
Source: miRDB v6.0
Method: targets predicted by MirTarget, scored from 50 to 100; a score above 80 is most likely real

Predicted targets, score 80 to 90 (2):
- Rad21 (RAD21 cohesin complex component)
- Troap (trophinin associated protein)

microRNA: rno-miR-412-5p
